SIN3A_PFSK-1_hg19_2 (part 2 of 3)
Homo sapiens, Harmonizome dataset ENCODE Transcription Factor Binding Site Profiles

Set type: transcription factor binding site profile
Association: gene-transcription factor binding site profile associations by binding of transcription factor near transcription start site of gene in cell line
Measurement: transcription factor DNA-binding by ChIP-seq

Genes, continued:
PPP3CA-DT, MRFAP1, MAU2, SCFD2, LAMTOR3, KCTD20, COMMD3-BMI1, IP6K1, MRPL3, FABP5P3, HIPK3, TBL1X, DNAAF5, ZFYVE28, MRPL1, PC, QRICH1, ZNF695, SLC27A1, DNLZ, TCTN2, SREK1IP1, ZNF485, FBF1, ZNF554,
TSPAN19, HACE1, RNF10, FOXH1, PLPP5, NOL11, CYP2S1, C22orf23, MAPK1IP1L, ASAP1, RNF135, API5, BOD1, NUCKS1, TUBB2A, MCOLN1, SLC30A6, MED20, KLHL28, GATC, NDUFAF7, PMS1, ZC3H7A, NFYC, VAV3,
NDUFV3, PSMA3-AS1, AHI1-DT, GARS1, SMC1A, LNPEP, APP, MAP2K1, BLOC1S1, RPPH1, METTL26, CEP43, RMI2, NDUFAF4, USP20, UQCC3, AP3S2, PBK, SMIM26, LZTFL1, CMIP, SFT2D2, KYAT3, TRA2B, TBC1D4,
GALNT4, RAD9A, ESCO1, SNORD37, BCL7B, SLC25A10, PSMD10, KLF4, OIP5-AS1, DTYMK, SAR1B, ZBTB45, RAB40B, PPA1, SMARCA5, SYCE2, MIER1, CEP89, ADCY9, BLOC1S5, C8orf76, SNORD18B, PLEKHA3, SNRPD1, RFC1,
SCARNA2, SLC43A1, PCNA, CPLX1, BTBD10, RPS25, VMA22, HAGHL, NLK, HASPIN, WTAP, ENTR1, DZIP3, H1-10, LPCAT1, FOSL1, RTBDN, GGA3, VPS45, ATIC, SNORD60, MRPL53, EIF4G2, RRN3, CIDECP1,
DTWD1, OTUD5, SIRT4, CCDC6, GOSR2, TMEM68, ARHGAP19, ITGB1, TUBB3, LAMC1, STIM2, TCP1, TIMM21, PFN2, RPGRIP1L, MED21, EPB41L2, EDEM2, MZF1, PAFAH1B3, SLC25A28, MRPS10, ECPAS, ZMYND19, SLC25A16,
ATRAID, ZNRF2P1, GATAD2B, SUPV3L1, GABPB2, MAP3K1, TRMT44, INO80D, G6PD, PRDM4, SRPK1, PCID2, SLC20A2, ETV1, CERCAM, PELP1, USP38, ATG4A, TOR2A, SYNGAP1, ZFYVE26, PNPLA6, WRAP53, TMOD2, GULP1,
PMS2, MTA3, MAPK8IP2, PCNX1, IPMK, PHLPP1, COPG1, LOC100294362, DHX34, SAP30, HOOK3, ZWINT, TTC39C, TMEM179B, OAZ1, ENAH, ING5, SHQ1, ZNF680, ZNF10, EXOC5, KATNA1, SUMF2, BBS1, ATM,
H2BC26, PIDD1, GHSR, FAM86FP, IFT38, DYNLT4, CSNK1E, MCM10, DPCD, WDR6, PDE3A, FKBP3, TSGA10, STAM2, SNORD42A, BUD23, ZNF737, PRKCE, POLR3F, LZTS2, CALU, CDK11A, MAD2L1BP, SFXN2, PFDN2,
HAX1, LRRC27, SYNGR2, EARS2, CHORDC1, ARF3, TMX2, HADHA, MUC1, LIAT1, SNORD104, TKT, PPIL2, KIF14, TXNDC9, MIR3960, EXOC1, CEP290, GUSBP11, NAB2, LOC645513, TSC22D2, STAG3L4, BPNT1, TPI1,
RELB, ERO1A, TMED7-TICAM2, TOMM70, SUCO, RAB2A, MIR23AHG, TSSC4, L3HYPDH, DPH7, SNORA24, ING3, GSK3B, JRKL, CDH11, HPF1, BRWD1, SACK1D, ZNF260, MIR3917, ANKRD40, ZBTB25, DMAC1, GDI2, FARSB,
ZNF566, POLR2M, KDM3B, ZFP91, BORCS8, SKA1, HPCAL1, ARAP1, PIGS, UFSP1, COASY, COPS8, HS3ST3A1, FBXO3, IFT140, COMT, RBKS, ZIC1, HECA, TOMM34, TEX14, TCTN1, RRP15, EOLA1, UBE2Q1,
TPP2, PKMYT1, KIF18A, BNIP3L, RAD17, LINC00235, YTHDC1, GADD45GIP1, SNRNP27, ZNF384, MTERF2, ARID1B, HELZ, CUTA, NSD3, WDR26, ATF6B, ISL2, VPS26A, IPO4, NEMP1, AP4E1, MYBL2, EIF4EBP2, LYAR,
MAFF, COPE, IL7R, SEC24C, SNX5, SPATA33, CDADC1, DCP1A, CDC73, MRPL48, HMGXB3, MIR3655, ELAC2, PIK3IP1, PMVK, UGP2, TFE3, DUSP6, KCTD2, CCDC18, CETN3, CAAP1, DDX19A, EDRF1, STK11IP,
SDAD1, KLHDC10, SHARPIN, NSUN5, STX10, ZNF791, RNF25, ZNF598, COX7B, MEF2A, GADD45A, PRKRIP1, MIR4453, UBXN8, RAB3A, SLC39A6, MALT1, P3H4, RAB5C, KLC2, GANAB, ARPC5L, TTC31, FBXO25, BSDC1,
VPS72, SNORD110, CLIC4, CLEC16A, SLC25A19, WEE1, NAP1L1, MKS1, RPS27, TTC17, FDXR, PALB2, DNAJC13, SNX33, SGCD, TRAF3IP2-AS1, RPS12, BLOC1S6, SNRNP25, MICOS10, ETFRF1, CCND1, NAT10, CHAT, RPRD2,
INTS9, UBR5, CCNDBP1, ATXN2L, GPRASP3, SHROOM4, HIF1A, CDC42BPB, NSRP1, HTR1A, GIN1, DNAJB4, UBE2G1, FCHSD2, SMPD1, ZEB1, PHF21A, TAX1BP1, SNRPD2, NEFL, CAPN10, TIMM10B, CCM2, BRMS1, BDNF-AS,
ZBTB40, DACT3, IRX5, USP53, SPPL3, ATPSCKMT, MTTP, FOXN2, TMEM64, SUGP2, RRAGA, MUL1, PIK3CA, TRAF7, EPHA2, PTGR2, SAMD10, TRMT13, TBX2, TM2D3, MAPK7, CNPY2, ZNF432, TRIM41, SF3B2,
SF3B6, AGAP3, NUTF2, SMG9, PHF13, PUS3, NBN, FLJ42351, MTNAP1, ANGPTL5, SRSF2, ZDHHC2, ABI1, KLF10, ARHGAP42, VCP, MIR4716, PCLAF, ARID5B, CPAP, SLC25A40, SSX2IP, TPP1, MYBL1, KIAA2013,
GGA2, LIN54, ASB16-AS1, HRH3, VCF1, ZNF668, JUNB, BSN, TRIP12, SLC49A4, ADIPOR2, SIRT3, NPC1, MED30, UBE2N, CFAP263, DNAJC7, NDUFS3, TAF2, SCARB1, LOC100506023, POLR2K, ELOA, JOSD2, PRKAR1B,
RAPGEF6, CENPF, ALG5, RBM47, IFNAR2, TP53BP1, ACVR1, SLC44A1, NUDCD1, CEP85L, EIF2AK3, APOL2, SPSB3, CHMP4B, ZNF766, FUS, PIGK, HPCA, TOR1B, MCRIP1, KNSTRN, UCHL3, CCDC117, PAPSS2, CYFIP1,
DLX2, ERCC1, PPARGC1B, FAM185A, CNPY4, UFL1, ST3GAL2, CTU2, SKIDA1, MAP4, MIR320A, MAGOH, CNTROB, MED10, AAR2, HNRNPK, MEIS2, UEVLD, CCDC121, CFAP97D1, CFAP299, POC1B-GALNT4, STRIP1, COX5A, TMEM126B,
SPA17, CECR3, PIP4P2, FBXO10, DNAAF3, FERRY3, RFXANK, GOLPH3, MIR181A2HG, ACTR1A, THOC1, MED9, MIR3912, ZNF22, PDS5A, LACTB2, TMEM59, EIPR1, NFKB1, TCP11L2, CAPRIN2, FOXM1, WDR87, CHPF, UBR3,
SQLE, P2RX6, ZNF764, MAFG-AS1, PDIA6, SYS1, EIF3K, NADK2, DAB2, PHF1, ALMS1, RPA1, ZNF304, HSP90B1, MIR4754, ENOPH1, RNASEH1, PSMC5, CHD4, CCR10, WWTR1-AS1, TNFRSF10D, RFC3, MCUR1, KPNA5,
ANKRD13A, VPS37A, WT1, PTRH1, TMEM107, ATG2B, SNHG5, MNT, PPT1, BAD, H2AC7, ZNF682, RTL8B, POR, NDUFC1, TBCEL, FXR1, LOC283335, IPO11, FBXO8, SNHG1, VTRNA1-1, HSPD1, MIR3687-1, TIMP2,
MGC72080, CTR9, TMEM9B, MMD, KIN, ADAM9, THBS3, UCKL1, TMEM184B, MAML1, ROBO1, SNORA25, ROCK2, CNOT7, ZNF771, PIGY, FTH1, TERF2IP, IMPACT, DUSP28, RPL30, CALCOCO1, KLHL18, OFD1, SIN3A,
UVRAG, ZNF652, BOLA3-DT, TRAPPC11, KIF2A, GALM, MCM4, SCAMP5, FCF1, FADD, RNF138P1, TMED3, HELQ, NPTN, HSPA4, SEMA3A, FDX2, UBE3A, DNAJC16, CHTF8, UPP1, PCNA-AS1, PRRC1, MCM7, NDUFA5,
H1-10-AS1, HNRNPLL, SRP54, PGS1, RAB11FIP3, AP4B1, IZUMO4, SARAF, ARMC5, PANK3, AGFG1, RIPK2, SH2B2, PARP1, AARS1, GORASP1, TPRA1, MRPS33, IRF3, HDGFL3, SERPINF1, RPUSD1, LIN7C, FAM222A, NCAPH,
PFDN4, GSK3A, TUSC3, DISP3, PPP6R1, SIRT2, TMEM116, CDKN2B, RNF19A, HMGCS1, CBX3, VPS53, CBFA2T2, MIR1539, MAPK8IP1, APLF, RRM2B, TBCCD1, ERICH1, MRPL46, SLC38A12, PYCR3, NME3, REEP6, RPLP1,
TUBA1B, BCHE, RALBP1, P3H3, AOPEP, DNAH9, MAF1, TBCB, ADAMTS1, MTMR4, DDAH1, UBP1, GOLPH3L, NUP54, ZBTB8B, KIF20A, B2M, CDH4, GPAM, ODR4, DNAJB11, DYRK3, IRX1, ERF, BNIP2,
SNORD99, MIB2, FOXP4, GGT7, NDUFAF3, BAIAP2, RNF40, TRIM3, MIR554, TYK2, HINT3, P3H1, ARHGAP12, KCNH6, UAP1, TUT4, CCDC8, EXOSC3, CHRNB2, VPS37B, NSUN2, PIP4K2A, ZFTRAF1, PLEKHF1, FUT2BP,
PTDSS1, BAG4, HSF2BP, LRP1B, TMEM167A, CRNDE, ABCA9, ZNF20, UTP18, APAF1, TRIB1, LOC652276, DCAF12, RAB29, ST8SIA4, BCL9, TAF13, DCLRE1A, KCTD11, SNX27, ZNRD2, HPS6, PUS7, SEC13, ZNF395,
TRERF1, C18orf54, PJVK, KDM5B, PIEZO1, TMEM65, TAF6, GPCPD1, ZNF664, DYRK1A, KIAA1143, CDCA3, TMEM105, UBFD1, LEMD3, STK38, FBXL7, ZFAS1, PLD6, RHNO1, RHOG, POLR2F, LMLN, LOC100506474, CENPL,
HM13, G3BP2, TRIM38, GBA1, SNORD35B, SNORD28, METTL23, STRAP, SMIM19, EXO1, LYSMD1, NTAQ1, ZNF436, ZSCAN21, MAGI2, MAP3K6, TRAIP, INPP5K, NEK2, ABCE1, SESN1, NME1, HSPA4L, VPS4A, CRLF3,
NXF1, SEC23IP, HIGD2A, SRCAP, DUSP7, PRCC, ACLY, REXO2, LTBR, PCSK7, AP5Z1, SLC9B1, KLC1, STAT3, ZNF34, SRSF1, KLHL11, ATL3, EHD1, ALKBH8, ANTXR2, NTMT1, PIGG, KMT2C, SYN1,
SNORD15A, MIR191, H2BC15, TADA2B, BORCS8-MEF2B, SDSL, ASH1L, ARRB1, MMP24, IPO7, BLM, ZNF202, RBCK1, HARS2, DNAAF4-CCPG1, PHACTR4, ANKRD50, WIPI1, ZMPSTE24, TRAPPC12, NOP53, ZNF250, RBBP4, PUM1, RNF115,
SNRNP70, YPEL5, ZFAT, CSK, H3P6, MAGOHB, MBOAT7, TDRKH, MORN1, ERAL1, USP30, PCF11, PRADC1, NANS, IL6ST, POLL, RPL37, ZNF331, KHDC4, INO80, DNM3, MCM3, ITGAV, RPL4, TRAFD1,
TRAPPC6B, RELA, LOC100507557, TRAPPC8, HARS1, BMP2K, HMOX1, MORF4L1, PDE8A, SYT14, MTFP1, STXBP3, RAD23A, FERMT2, ADGRF3, ZSCAN2, TMEM79, EPAS1, NDUFC2-KCTD14, FAR1, ZFP91-CNTF, VAT1, DNMT1, PTRH2, PNPT1,
TBCK, SRPRA, SNORD31, RREB1, SPIRE2, ZNF143, DENND4A, CDK5RAP3, GBE1, FAM117B, COA7, RNF146, SUPT3H, TOGARAM1, STARD7, ZBTB26, ZC3H6, TFCP2, CENPA, CCDC88A, SLC30A1, GAS5, JADE1, BAHCC1, NPDC1,
E2F8, YDJC, HMGCR, RNU4ATAC, TTLL13, DLGAP1, MIR22, MOGS, APOM, FOS, GEMIN7, METAP1D, PCMT1, GNB4, TSLIG2, CEP152, HLX, MRPL39, CDC45, INTS4, CENPW, PRELID1, BBS10, TXNL1, LOC100507501,
SECISBP2L, EIF1AY, PI4KA, TUBA1C, ENO1, UBTD1, GDAP1L1, FAM110A, INVS, ZNF696, FAM78B, ANKRD44, EFCAB10, DYNLL1, LINC01465, CDK13, ASH2L, CSRP1, ZNF551, SMYD4, RIOK3, MSI2, CCDC50, WSB1, TEC,
DDX25, ZNF790, RBM22, CYB5D1, COQ10B, LOC339166, PSMD7, TRAPPC1, GGPS1, PPP1R15A, AEN, KIAA0753, CPEB4, CUL4A, DHX58, PAK4, LRRC24, XPOT, TUFT1, TRIM2, KIF18B, TRMT61A, RBM43, SPINDOC, HSPA9,
PLD3, PPP3CC, NASP, HDAC5, SPRED2, TCFL5, RPS2, TICAM1, CDH24, MRPS11, ZNF335, PPP1R8, MIR1908, RAP2C, RAB30, ZNF180, SNORD54, NDRG1, CCNG1, POLK, ZNF284, RBM12B, LETM2, RBM33, THADA,
GALE, LDAH, PRDX4, RDX, STC2, EXOC8, TSKU, ZBTB20, FAM120A, XPO1, PITX3, E2F3, SYNRG, TCEANC, ZNF557, SCN3B, UBALD2, SNX8, USF2, DCTN2, TATDN1, LOC100134868, DENND5A, UNC13A, PAN3-AS1,
HNRNPA1P10, LBH, SNORD48, OAZ3, COX6C, HES3, ZNF787, ZSWIM7, GJA10, RAB32, TMEM175, GRM4, RRS1, SLC25A38, ANKRD37, HEXIM1, ILKAP, MALSU1, IMMT, ADARB2-AS1, BOD1L1, SNORD58C, H2AC17, ZSWIM8, RIGI,
CCDC83, RFC2, TMEM229A, HDAC3, PALM2AKAP2, TOX, IRAK4, BCL3, RPL3, INTS1, MAP2K7, CBL, SLC25A4, TSR1, SLC7A5, LOC100507564, SPG21, ZNF619, CBX8, SLC25A44, FLOT2, WBP11, ZFP36, ZNF3, RERE,
VPS18, ARL15, YWHAH-AS1, MCEE, CCDC25, TMEM11, SWAP70, DYNC2I2, KDM2A, SC5D, CARS2, GID8, LOC256880, SKIL, NFATC4, SMURF1, COPB1, ZNF146, VEZF1, CCNF, SNX14, STMN3, NMNAT2, GPALPP1, CDC26,
VDAC2, UPF3A, LRRC47, GATB, NELFA, MIR155, GTF2F1, ATPAF2, MTHFD2, ANTKMT, SF3B3, TOMM40L, MIR17, GLI1, GLCE, PTPN2, PSMB10, ANKRD13B, STOML1, POLE, CTSB, HMGN3, TTPAL, KMT5B, TRIM28,
CIAO3, MDC1, MAX, NINJ1, CDS2, PDK2, RNF151, CSTF1, TFPT, MSH6, SETD2, ARFIP1, SNORD36A, CREBRF, UQCC6, RPL5, PURA, SNTB1, ZNF57, EHD2, SEPTIN11, PRPF40A, SNORA50C, PTGR3, PLEKHB2,
TACO1, RPP38-DT, H2BC8, SETD6, STUB1, ACVRL1, HP1BP3, ATG3, SLC25A51, SAMSN1, ZNF503, KATNIP, RAD51AP1, BPGM, ANO6, SH3BGRL3, MANEA, ZNF674, CDKN1B, POFUT4, MACROD1, ANKIB1, PRMT9, PLCL1, GPBP1,
CIB1, UBOX5, WDR36, ARMC2, ASPSCR1, EP400, PTP4A1, NIF3L1, ABCB6, ADAR, BET1, ELAC1, AUTS2, PACRGL, KNOP1, RIOK1, DARS2, LTO1, ZNF721, SLFN12, SLC37A3, RNF13, KIAA0825, RBBP8, CLK1,
SNORA67, GPATCH2L, TSACC, MMP16, IFI35, LRRC28, STX7, KDELR2, YWHAE, SPATA4, SNORD50A, RNF103, DDIT4, FARP1, NT5DC3, ZKSCAN2, KATNAL2, LOC100288911, XPO6, MEMO1, UBE2A, CCDC148, EP300, LRRK2, OTUD7B,
FH, UROS, RECQL, SP3, MPRIP, CELSR3, EEF2K, TECPR2, REL, CDV3, UBE2W, POLR3A, TSNAXIP1, LRRTM4, GOLGA7B, ERCC6, OXR1, MED19, NDUFA2, NCAPD3, EFR3A, RITA1, DGCR6L, RWDD2A, SCRT1,
FBXL8, TRAF4, SUGT1, ARL6IP1, OSBPL11, RUSC1-AS1, UTP4, STK10, AFF4, HNRNPUL2, SLC12A6, PXDN, SESN3, CYB5R1, NUBPL, PRRC2C, RHOBTB3, TBCD, WWP2, NEK7, TM2D2, CLTA, EXOSC8, EME2, UBA2,
PHB1, PAFAH1B1, CDK16, LINC03042, SARS1, RAD54B, ASTE1, ISOC2, SSH1, DNAJC5B, TBKBP1, ING1, RAD51D, LOC100507634, KIAA0232, SHC1, RAD1, RPS6KA5, CAT, TCF3, CPNE8, SNORA64, SNORD16, NOP10, COX14,
KIDINS220, NOC4L, KIF3A, MICAL2, FASTKD4, NUDCD3, MRPL58, TAF7, AATF, RPS6KC1, PIK3R1, UBN2, UBE2V2, LRRC23, SLC7A1, PRSS27, H2AC15, RPF2, SELENOS, CYB5R5, ZFHX2, ARPC1A, GSDMD, SLF2, TMUB1,
MRPL9, GSPT1, HMGN2, HSPA8, SHISA3, LINC01011, PDE7A, MEX3A, TONSL, DHDDS, LOC646862, FAM234A, TMTC2, STAT6, RPL18, IFT20, SRM, PRR7, GPR6, PKP4, UBAP2, BAZ2B, FUBP1, MTPN, ANKRD42,
LSM14B, CSNK1A1, RPL27, TAF6L, POP1, SLC5A3, CDC27, TIGD6, AMD1, SCAF4, FAM133B, NRN1, MCM3AP, RIT1, CSTPP1, MAK16, SLC2A1, ATP5PB, AMOT, UBE2T, LRP6, LETM1, FHIT, BMS1, PRR14L,
IGF2BP1, TOPBP1, IARS1, ZYX, MAP3K11, ANKRD13C-DT, YOD1, SPRTN, NUDT3, MITD1, VMAC, NPLOC4, TERF1, TTI2, APPBP2, ETV4, FNIP1, EGR3, LYPLA1, CCDC191, TRUB2, E2F5, AKAP1, INAFM1, BAZ2A,
USP5, PTCD2, NFKBIE, MAP1B, SLC25A45, HMGA2, OLFM2, CHRNA9, RING1, SNX3, U2AF2, NRP2, MSTO2P, AIDA, FHIP1B, NES, ZCCHC3, PKNOX2, UGDH, MRPL32, SWI5, R3HDM1, MTF2, CEP192, ARFRP1,
COPS7A, EIF3F, PPP3CA, C20orf96, ARG2, SLC38A2, EBNA1BP2, ATAD5, HCN3, SNORA71D, POLR3K, MMP2, BACC1, DAZAP2, BIRC5, FAT4, ACP2, MTF1, TMEM208, TIMELESS, ZNF229, LOC441666, SNRPB2, NBPF15, SEC31A,
CTNS, MRPL40, RHEBL1, MIR125B1, TSPYL1, PCED1A, SAAL1, MIR4665, TMEM242, DPP8, MFSD1, SARM1, BRD10, BZW2, DAP3, MON2, COA1, TGOLN2, FKBP1B, DLG4, ACSL3, SPAG5, XRCC2, ARID3B, NAA20,
P4HA1, MBD6, PRPF18, SLC39A3, TYMSOS, MIR199A1, FASTKD5, MLEC, PCSK1, DUSP14, CCND2, SNUPN, ATP8A1, CFAP61, CDC25A, MBTD1, MAP3K7, C6orf52, ZC3HAV1, DCP2, SUPT6H, PAN3, ZNF234, AKAP13, PA2G4,
HOMER1, MIR636, SERPINH1, LOXL2, PCMTD1, MRNIP, OSBPL8, PTTG1, NAGLU, TMEM186, SACK1E, RELT, ARPC3, MOB2, ATP5PD, SPOUT1, ZDHHC17, NRARP, ZNF839, USP36, TRIP13, GBA1LP, MGP, CCDC137, MBLAC2,
NUSAP1, GPR158, GFM2, MICU3, PLA2G15, MRPL44, MITF, HNRNPH1, SRRM1, ZNF530, RPL41, TRAPPC4, IBA57, FBXW9, SURF6, MIR4638, EIF3E, TLE4, ZNF460, ZNF503-AS2, PYGO2, HNRNPH3, OLMALINC, RAP1GDS1, ATP5MK,
GDAP2, H1-4, TMEM245, CCDC86, ALK, C11orf96, SENP1, IKZF5, CENPS-CORT, NFE2L2, DLAT, NT5C2, TSC1, RRN3P1, ZNF263, SGPL1, PAFAH1B2, ZFP14, DDAH2, FKBPL, PIGA, BLCAP, ZNF555, SIGLEC15, DNAJB2,
MIR483, PLCXD1, ADGRA2, DUSP5, ANKRD12, GUSBP2, TPMT, SCAF8, SPRED1, PGAM1, MRPL38, DLG2, PARP3, TPCN1, PHTF2, OXSR1, OSBPL2, WWC2, TTC13, DNM3OS, STX12, TRADD, PDK1, IFITM2, TSSK6,
NEURL2, EPOP, DENND10P1, TWNK, ZNF486, VPS28, EZH2, OSBPL9, UTP20, NETO1, SIRT1, SUV39H1, ZBTB41, WDR54, LDHB, JARID2, ZGRF1, RPS27L, CENPS, VEZT, SUPT5H, PRPF19, TDP1, ZNF778, ZNF217,
IFFO2, SMAD7, ZNF827, HS3ST2, THRAP3, ARAP3, LMBR1L, CFAP69, NUP62, PHF23, RBM15B, ABCB8, AHNAK, ZNF580, TTC32, STYXL1, SMAD5-AS1, RAB11A, SLC38A6, RAD51L3-RFFL, AP1G1, BNIP1, SOAT1, ZNF649, UCHL5,
CEP95, LYST, LDLRAD3, RNF139, RNF214, UTP3, FLJ33534, LINGO1, DNAJC24, MAPKAPK5-AS1, HCG18, CTDSP2, ELOVL6, FBXL4, MDM2, PLEKHO2, BPTF, DNAJC10, RSRC2, SNORD1C, CCDC24, TRMT6, LINS1, YARS1, TBC1D16,
SPIRE1, SHROOM3, CMTM6, ARHGAP21, PHIP, GPBP1L1, GDF11, FBXO36, CYBC1, ZDHHC6, USP1, XRN1, ESYT2, PRPF38B, SCML1, NTNG2, SOWAHC, WDR43, SAV1, ANKHD1, SF3B5, CCDC71L, FAM161A, CXorf38, EEF1AKMT3,
TEX9, BDP1, OPA1, C16orf46, MIR4523, MNS1, NDOR1, C15orf61, ACTR10, RNF19B, NPAT, ARID4B, MARF1, ZNF350, TAF5, C1QBP, OSTC, CLPX, ARB2A, PDIA5, PLCG1, LOC646903, CREB3L1, HEY2, LRRC40,
STRADB, RILP, DCLRE1C, AP3B2, DDX50, KIF13B, MICOS13, BPHL, PSMG2, USP10, ANKRD33, TMEM183BP, GPR3, POLD2, DDX11, GINS2, SLC2A8, MAF, USO1, NOC3L, SMIM5, DNAH7, FNBP1L, ERI1, TOP2A,
NABP1, PRKAR2B, C19orf12, CFLAR, SRRT, USP6NL, MGA, PSMG1, C2CD2L, FIBP, COX11, TMEM198B, MIR670, BFAR, COQ9, ZBTB43, UBQLN4, NOL6, LOC648987, CHD7, ARFGAP1, CHAF1B, FBXL14, LHFPL4, U2AF1,
MEX3B, NDE1, ZBTB48, DNTTIP2, PCDH15, MIR4322, MRPS34, SLC19A1, TMEM222, NEIL3, PLEKHM3, PFKL, TRIM47, EXD1, ZNF346, ELAVL3, EFL1, ADCK1, DYRK1B, ZNF704, LTA4H, UFC1, LTV1, ANAPC13, RBSN,
MIR611, NOA1, ARPC5, IL4I1, LHFPL5, WBP4, OBI1, NFKBIB, EMILIN1, RNF167, LRRC14, ARF4, ZNF687, PPM1B, NFIA, KDM7A, SNORA26, LOC284023, ROBO4, PAIP2, NDUFS1, H2BC17, ATP5IF1, PRR19, BHLHE41,
MRPL21, MIR4521, EIF2B4, TTC19, BMPR1B, ANKRD46, CNOT2, RUSF1, EWSR1, EYA1, ACTN4, ESF1, NUDT8, SLC8A2, ZNF333, UQCRH, RUNX1, C1orf50, IRGQ, SEMA6A, COMMD4, LINC01816, SCO2, SNU13, SHC3,
ECM1, WDR35, PLEKHH3, ILF2, SPAG4, NEURL4, CNOT4, POLR1A, FBH1, SART1, SMG5, IFITM3, CCDC138, NATD1, DDX3X, POLA1, NAT9, PPP1R15B, NARS2, ALKBH7, RHOT2, CIMIP5, MASTL, SIRAL2, SNORA71E,
RPL23, DHX33, H3C4, CRAT, GLRA2, UBASH3B, TECPR1, DERL3, MYH10, RPRD1B, MIR130A, ZNF43, RPL6, PEBP1, CDKN2AIP, RBM4B, DYNLT1, ARL3, CEP135, SIPA1L3, PDHX, RPN2, ZNF436-AS1, NHLRC3, CCDC28A,
WFDC3, EDEM3, MIR4466, DTL, PEX13, SF3A1, SLC25A39, TMEM250, ATG9A, AANAT, ZNF121, TBC1D30, S100PBP, OTULIN, CYLD, TRMT61B, TMEM145, FNTA, RAB1B, MARCKS, RNF170, FAM216A, ATP6V0A2, ZSCAN16, GORAB,
RAD21, USP14, KLC4, NDUFB6, SRFBP1, CTTN, CCNC, NR1D2, PPP1R12C, SOD2, DDR2, CEP78, JMJD7, NOL8, ITPRIPL2, PCYOX1, GSN, RAB35, CORO1B, UBE2D3, CNOT3, TTF2, DBI, MPI, CFAP57,
SNORD75, RETREG2, LPIN2, ANKRD13C, RPLP2, TMEM43, BCAP31, MCL1, NDEL1, PPP1R12B, POLR1E, AAK1, HSPBP1, LOC100289230, RPAP3, TOB1, NUF2, ZNF567, ABCA3, GINS4, EFNA5, ZNF37BP, BCCIP, FAM204A, KIF4A,
NCDN, CTC1, PDHB, ZNF565, RNPS1, TIGD4, ZNF282, MIR150, TRAF6, HAUS2, LATS1, EEA1, P2RX2, AVL9, OGFOD3, MRM2, TRIM67, SCRT2, ERMARD, MED23, PER1, ARHGAP19-SLIT1, LRRC8A, RAP1B, FILIP1,
ZNF267, MIR4727, AFG2B, UROD, TPH2, S100A10, FKBP1A-SDCBP2, ZNF708, ATP5F1C, HECTD1, KIAA0513, P2RX6P, CDCA5, PROSER1, MYO19, PRMT2IP, PSMC6, STAU1, TRIR, FRAT1, PRG3, KCNQ5, PLIN3, FSIP1, ASF1A,
PPP2R1B, DCTN1, TRIM52, RIC8A, FAF1, PNRC1, SEPTIN2, CASC3, CAMK2D, TMEM41A, PACS1, SCAMP1, HSPBAP1, FAM135A, DEPTOR, ZFP36L2, MIR4647, ARPC4-TTLL3, UBE2F-SCLY, GOLM2, PSMD11, LOC153684, TOPORS, NSA2, NUDT5,
ZNF593, H2BC4, GRB10, MGME1, TIMP1, TGIF2-RAB5IF, MIR1253, DUS4L, APEX1, ZNF106, DNAAF2, OXLD1, LYRM2, TEP1, CGGBP1, TNFRSF1A, TOM1L2, FAM184A, MIR7-3HG, ATP6V1C1, IFT46, EIF4H, DCAF8, MRPL14, INTS12,
PCDH9, DIAPH1, TNC, SPTY2D1, DCPH1, ACSL4, RFK, BAG3, GEN1, PITPNB, MIR141, SLC35A2, ERP44, PDCD4, ZNF93, PCCA, YPEL2, STX2, OTUB1, REV3L, ACOX3, LOC647323, SLAIN2, ZNF26, LSM5,
TIMM44, TMEM50A, MRPL17, CALB1, CAP1, CTH, KCNK12, PSMD5, NUP42, WASHC2A, ORMDL3, SPOP, TMEM87B, FBXO15, ZBTB11, TIPIN, WARS2, SEC23B, ASAH1, STK17B, UBE2C, SNORD26, ATP6V0C, SCARNA16, IFT43,
KLHL17, ZNF497, CYP51A1, CFAP52, CASKIN2, SLC35H1, ZMYM2, ANKRD11, NUP160, SLC35B2, ARHGAP31, MSX1, B3GALT4, LOC100506713, OS9, LOC100132356, ZNF181, PRR12, TRMT1, MZT2B, HROB, SNORD77, RFNG, GNB1L, ERH,
PPP2R5A, MUTYH, PMEL, COA8, MIR17HG, PTDSS2, MIR3678, C17orf100, PRMT6, ZNF581, RFX1, SMS, EFCAB6, GOLGA1, ADGRL2, SPEF1, HMOX2, CISD1, MIR4741, MIR23A, CCDC13, SLC25A23, NDUFA11, SNAP25, SLC43A2
